Organism: Mus musculus (genes given as human orthologs)
Source: Harmonizome dataset WikiPathways Pathways 2014
Set type: pathway

Genes (64):
ABL1, AKT1, AR, BAD, CASP3, CD151, CDKN1A, CLCA1, CLCA2, DSP, EGFR, EIF4E, EIF4EBP1, EIF6, ERBB2, ERBIN, FYN, GRB2, IRS1, IRS2, ITGA6, ITGB4, LAMA1, LAMA2, LAMA3,
LAMA5, LAMB1, LAMB2, LAMB3, LAMC1, LAMC2, MET, MMP7, MST1R, MTOR, NTN1, PAK1, PIK3CA, PIK3CB, PIK3CD, PIK3CG, PIK3R1, PIK3R2, PIK3R3, PLEC, PRKCA, PRKCD, PTK2, RAC1, RHOA,
RPSA, RTKN, SFN, SHC1, SMAD2, SMAD3, SRC, TP73, VIM, YES1, YWHAB, YWHAE, YWHAH, YWHAZ

Gene set: Alpha6-Beta4 Integrin Signaling Pathway(Mus musculus)
Link: http://www.wikipathways.org/instance/WP488_r72049
